Gene set: somatic gonad 
Species: Caenorhabditis elegans
Database: WormEnrichr library Anatomy AutoRIF
Set type: genes linked to the term through PubMed papers that mention both

Genes (206):
aak-2, age-1, ajm-1, apx-1, ari-1.1, ark-1, arl-8, bar-1, blmp-1, cacn-1, cdk-1, ceh-18, ceh-22, cgh-1, cki-1, cog-1, crt-1, cyb-3, daf-12, daf-16, daf-18, daf-2, ddp-1, dgn-1, dre-1,
dsh-2, egl-15, egl-17, egl-18, egl-38, egl-43, egl-5, ego-1, egrh-1, ehn-3, elt-1, elt-7, emb-9, epi-1, eri-1, evl-14, exc-6, exo-3, exos-4.1, fbf-1, fbf-2, fem-1, fem-2, fem-3, fhod-1,
fog-2, fos-1, fzr-1, gld-1, gld-2, gld-3, glp-1, glp-4, glr-1, gon-14, gon-2, gtl-1, gtl-2, hecd-1, him-3, his-24, hlh-28, hlh-29, hop-1, hpl-1, hpl-2, hsp-1, htz-1, iff-1, iff-2,
ina-1, inx-14, inx-21, inx-22, inx-8, inx-9, ipp-5, itr-1, jmjd-3.1, laf-1, lag-1, lag-2, let-2, let-23, let-502, let-526, let-60, let-721, let-765, lig-4, lin-11, lin-12, lin-14, lin-17, lin-18,
lin-26, lin-28, lin-29, lin-3, lin-35, lin-39, lin-40, lin-42, lip-1, lit-1, lov-1, lsy-27, mab-5, mel-11, mett-10, mex-3, mig-14, mig-15, mig-38, mlc-4, mom-5, mrpl-36, myo-3, mys-1, mys-2,
nck-1, nhr-25, nhr-48, nhr-6, nhr-8, nos-2, nos-3, nth-1, pash-1, pat-10, pax-2, pfn-1, pfn-2, pfn-3, pgl-1, pha-1, pha-4, pie-1, piga-1, pkc-3, plc-3, pop-1, ppk-1, prde-1, puf-8,
rab-5, rab-7, ref-1, rho-1, rme-2, rrf-1, rrf-3, sacy-1, sel-12, sem-4, sip-1, sir-2.1, sma-1, smo-1, sod-3, spc-1, spr-1, sqv-1, sqv-8, sup-26, sup-35, sup-37, swm-1, swsn-4, ten-1,
tin-10, tin-9.1, tln-1, tni-1, tomm-7, try-5, twk-1, ubc-18, ubq-2, unc-27, unc-5, unc-52, unc-54, unc-60, unc-70, unc-78, unc-87, ung-1, utx-1, vab-1, vbh-1, vps-41, vrk-1, wee-1.3, wrm-1,
xnp-1, zen-4, zfp-2, zmp-1, zmp-2, ztf-16
